Organism: Rattus norvegicus
Source: miEAA, GO Annotations indirect mature

microRNAs (2):
rno-miR-7b, rno-miR-7a-5p

microRNA set: positive regulation of DNA-templated transcription, elongation (GO:0032786)
